# MAFA (MAF bZIP transcription factor A)

Organism: Homo sapiens
Source: ChEA3 tissue library, innate immunity
Content: genes co-expressed with the factor in samples of this tissue

Co-expressed genes (300):
DES, DIO3, RTL1, KRT75, BDKRB2, KCNA1, MEOX1, SFRP2, NR0B1, AQP3, ADAM12, DUOXA1, OTOS, VGLL2, CA5AP1, PPP1R14C, CRTAC1, FCER2, GALNT18, QPRT, SSTR5, CTNNAL1, GPT, NMNAT3, NEFM,
CIDEA, THBS2, DUOX1, AL513523.1, AL513523.2, CHRNA4, CD1A, MAN1C1, LIF, DHRS2, DLK1, TMEM45B, PDLIM4, HR, FOXQ1, GASK1A, SLC9A5, SERPINA3, CDR2L, TMEM273, SLC27A3, TNC, ITPRIPL1, SEMA3G, DNAH17,
FTCD, RRP1B, ERRFI1, KIFC2, ESPNL, SNX8, CRYBA4, ISYNA1, CYP4F2, RRS1, REXO1L11P, TAL1, GARIN5B, PAQR9, RAB33A, CMTM8, FKBP1B, CCL14, MYOM2, STK32C, CARD9, GCSHP4, KCNG1, DCANP1, AC114814.2,
NPR1, FOXE3, ENTREP1, RHPN1, PYGB, CLEC10A, ARC, RP11-1118M6.2, CRH, WNT9A, HAP1, COL6A2, APOL4, TACSTD2, GPC1, PPP1R15A, NAGPA, ALOX15, ARHGAP10, RBMS2, IL11, C1orf115, FURIN, CHCHD7, ZNF90P2,
FFAR4, PPP1R16A, CLDN3, GPR158, PCBP3, RRAD, E2F7, SPX, MPTX1, NXPH3, RFXAP, CST3, XKR3, DUOX2, DNASE1L3, PRSS3, PDLIM3, RHO, MIR1199, ADRA1B, GADD45G, DUOXA2, KCNK6, ART5, AMBP,
KCTD17, ROGDI, PALD1, SACK1G, PHLDA2, SLC35F3, XRCC6P1, FCER1A, MID2, PANX2, SLC30A4, CD1B, CLEC4A, ZNF469, RP11-368N21.1, C10orf105, GGTA1P, UTF1, AKAP5, NXF4, RP4-620F22.3, SLC25A48, FZD2, WNT5B, APCDD1L,
NAAA, AC062016.3, GCNA, NGFR, ABL2, PPP1R7, DGAT1, HOMER2, RUFY4, MYO3A, SPEM1, MOCOS, RNF19A, B3GNT6, IL36R, FAM222A, CXCR2P1, CFAP95, RASSF7, AC006328.1, AC012005.2, SYTL5, MUC5AC, MNMIP1, AC009237.17,
AC009238.7, SVIL, GEMIN2P1, DNAH5, ADAM15, CISH, GPD1L, FGL2, ELK1P1, GRIN3B, NFIL3, MAMDC2, SLC66A2, RAMP1, SPR, FHOD1, TTC9C, ZBTB46, ARHGEF15, SCN9A, CD1E, RP1-152L7.5, MAFK, TAPT1, RAB15,
KLHL21, VTCN1, ACOT7, CA11, DVL1, HLA-DRB1, CTTNBP2, HNRNPA1P73, SLC10A6, CLDN14, GPX3, RP11-136C24.3, BCAR3, BTBD17, PPP1R3B, RP5-850E9.3, CHRDL2, DCBLD2, TPRG1, PFKP, BMS1P13, SPN, VIP, SLC6A8, NPAS4,
FBXW10B, MFSD6, CST6, ZSCAN12P1, NGEF, PITRM1, CXCL2, CRYAB, CPA1, IL1RAP, ANKRD37, RAB7A, ITIH6, LOXL2, GRK5, COL22A1, AC084121.14, ZFAND2A, RAP1GAP, TGFBR3L, PWWP3B, DUXAP2, TSKS, EVL, ZSCAN5DP,
CCDC88B, KCNQ1, MYZAP, TIAM1, TUBB6, SEMA3E, ZFTRAF1, PLK5, SMTN, CASP3, RP11-456P18.2, SART1, SLC25A18, SLC44A5, ICAM4, PRRX2, DPH1, CD276, ZNF274, CRYBB3, TMEM278, PPP4R4, IL27RA, MYL1, FOSL1,
GTF2A2, HPS5, EMB, GDF9, HLX, ZP4, BMP5, RP11-589F5.4, SPINT2, TIMM17A, TRIM10, FABP3, SBK3, IER3, CSF2, FABP6, HSPA1B, KIAA1671, PELP1, GFPT2, HSPA1A, IL20, CLIC2, ABCA6, HSPA8P13
